Organism: Gallus gallus
Source: miEAA, GO Annotations indirect mature

microRNAs (2):
- gga-let-7a-5p
- gga-let-7b

microRNA set: pre-miRNA processing (GO:0031054)
